Gene list: protein complex subunit organization (GO:0071822)
Species: Caenorhabditis elegans
Database: WormEnrichr library GO Biological Process GeneRIF Predicted zscore
Set type: genes predicted for the term from their co-expression with genes already linked to it

Genes (200):
act-2, algn-8, ani-1, apc-1, apc-17, ari-1.4, aspm-1, athp-1, bath-12, bath-19, brc-1, btf-1, C08F8.3, C14B1.7, C16A11.3, C16A11.4, C30G12.6, C50B6.3, cbd-1, cdc-5L, cdt-2, ced-3, chk-1, chl-1, chs-1,
cin-4, citk-2, cku-70, clk-2, cpb-3, cye-1, D1044.6, ddx-15, ddx-19, dgtr-1, dna-2, dnsn-1, dog-1, drp-1, dscc-1, duo-1, duo-3, ect-2, egc-2, egg-4, egl-45, exo-3, F33E11.3, F54D10.4, F54E12.2,
gla-3, gldr-2, glh-3, glp-1, gsox-1, H04D03.2, H05L14.2, H14E04.2, hcp-1, hcp-2, hcp-4, herd-1, heri-1, him-1, him-6, hmg-12, hpo-40, hrde-1, hrpf-2, htp-3, icp-1, imb-3, immt-2, inpp-4B, ints-2,
ints-4, isw-1, K05C4.4, K09D9.12, K11H3.4, K11H3.8, K12D12.5, kca-1, klp-18, klp-19, lem-4, let-99, lex-1, lin-54, lrg-1, M01F1.8, M116.5, mat-1, mcm-2, mel-28, memi-1, memi-2, memi-3, mip-2, mre-11,
msh-2, msh-6, mtr-4, mut-7, nefr-1, nemp-1, nmy-2, nop-1, nos-1, npp-10, npp-14, npp-15, npp-16, npp-21, npp-3, npp-5, npp-6, npp-7, npp-8, npp-9, ntl-2.2, orc-1, orc-4, parp-1, pid-3,
pid-5, pig-1, plk-1, plk-2, pola-1, pold-1, pole-1, polq-1, prg-1, puf-8, R119.1, rad-51, rad-54.B, rad-54.L, rga-3, rha-1, rict-1, rme-2, rmh-1, rnp-8, rod-1, rpn-2, rpn-5, rrf-3, rsa-2,
samp-1, scc-1, scc-3, sep-1, set-9, smc-4, smc-6, smg-8, smgl-2, snpc-1.2, spd-1, spdl-1, such-1, sup-17, T07C4.3, T23H2.3, T26A5.2, taf-2, tbcd-1, tdpt-1, tim-1, top-2, top-3A, uba-2, ulp-2,
vbh-1, W09D6.1, wago-1, wago-4, wdr-5.3, wee-1.3, wrn-1, xpb-1, xpf-1, Y37H2A.18, Y41D4B.4, Y48G1BL.5, Y53C10A.1, Y53C12A.11, Y53F4B.9, Y57A10A.31, Y65A5A.2, Y66D12A.19, ythc-2, zim-3, zipt-7.1, ztf-20, zwl-1, zyg-12, zyg-9
